Organism: Sus scrofa
Source: Gene Ontology annotations
Aspect: biological process
Evidence codes: IEA electronic annotation

Genes annotated directly (1):
- NRP1 (neuropilin 1): involved in, IEA

GO term: VEGF-activated neuropilin signaling pathway
The series of molecular signals initiated by vascular endothelial growth factor (VEGF) binding to a neuropilin protein on the surface of a target cell, and ending with the regulation of a downstream cellular process, e.g. transcription.
Identifier: GO:0038190
Synonyms: vascular endothelial growth factor-activated neuropilin signaling pathway; VEGF-Npn-1 signaling
Parent terms: is a vascular endothelial growth factor signaling pathway; is a neuropilin signaling pathway
